presumptive mesothoracic structures from mesothoracic leg disc
Drosophila melanogaster, Alliance of Genome Resources curated wild-type expression

Region of the mesothoracic leg disc that will develop into the mesothoracic episternum (katepisternum or sternopleurite), epimeron (katepimeron or hypopleurite) and the katepisternal bristles.

Identifier: FBbt:00110753
Synonyms: Th2
Parent terms: is a anlage; part of mesothoracic leg disc

Genes expressed here (2):
- bab1 (bric a brac 1): (wandering third instar larval stage, in situ reporter) PMID:12324949
- phtm (phantom): (wandering third instar larval stage, in situ reporter) PMID:16182527
